Organism: Homo sapiens
Source: Enrichr library Rare Diseases AutoRIF Gene Lists
Set type: genes associated with a disease
Resource: https://amp.pharm.mssm.edu/geneshot/

Genes (16):
KY ARL6IP1 AKT3 BCR BAD ALX4 POLE SRI AFP MSX2 ARL6IP6 LAT PTPN11 PIK3CA TRIO PIK3R2

Set: Cutis marmorata telangiectatica congenita
